GO0019852 l ascorbic acid metabolic process
Homo sapiens, miEAA, miRWalk GO mature

microRNAs (22):
- hsa-miR-1-3p
- hsa-miR-10a-5p
- hsa-miR-10b-5p
- hsa-miR-124-3p
- hsa-miR-1262
- hsa-miR-148a-3p
- hsa-miR-149-5p
- hsa-miR-183-5p
- hsa-miR-195-5p
- hsa-miR-196b-5p
- hsa-miR-197-3p
- hsa-miR-24-3p
- hsa-miR-320a-3p
- hsa-miR-320b
- hsa-miR-324-3p
- hsa-miR-335-5p
- hsa-miR-34a-5p
- hsa-miR-378a-3p
- hsa-miR-484
- hsa-miR-744-5p
- hsa-miR-92a-3p
- hsa-miR-98-5p
